protein histidine kinase activity
Arabidopsis thaliana, Gene Ontology annotations

Catalysis of the reaction: ATP + protein L-histidine = ADP + protein phospho-L-histidine.

Identifier: GO:0004673
Synonyms: histidine kinase activity; protein-histidine kinase activity
Parent terms: is a protein kinase activity; is a phosphotransferase activity, nitrogenous group as acceptor
Child terms with annotated genes: phosphorelay sensor kinase activity (16); transmembrane receptor histidine kinase activity (1)
Aspect: molecular function
Evidence codes: EXP inferred from experiment; IBA biological aspect of ancestor; IDA direct assay; IEA electronic annotation; IMP mutant phenotype; TAS traceable author statement

Genes annotated directly (9):
- CKI1: enables, IDA PMID:10610126; IEA
- CSK (chloroplast sensor kinase): enables, IDA PMID:18632566; IBA
- ERS1 (ethylene response sensor 1): enables, TAS PMID:15703053; IEA
- ETR1 (Signal transduction histidine kinase, hybrid-type, ethylene sensor): enables, TAS PMID:15703053; IMP PMID:22467798; IEA
- HK1 (histidine kinase 1): enables, IEA
- HK2 (histidine kinase 2): enables, IDA PMID:16753566; IEA
- HK3 (histidine kinase 3): enables, IMP PMID:16407152; IDA PMID:16753566; IEA
- HK5 (histidine kinase 5): enables, IDA PMID:17202180; IEA
- WOL (CHASE domain containing histidine kinase protein): enables, EXP PMID:11479382; IDA PMID:16753566; IEA

Further genes annotated to more specific terms (8):
- EIN4 (Signal transduction histidine kinase, hybrid-type, ethylene sensor)
- PHYE (phytochrome E)
- ERS2 (ethylene response sensor 2)
- PHYD (phytochrome D)
- PHYA (phytochrome A)
- PHYB (phytochrome B)
- ETR2 (Signal transduction histidine kinase, hybrid-type, ethylene sensor)
- PHYC (phytochrome C)
